Female infertility
Homo sapiens, Enrichr library DisGeNET

Set type: genes associated with a disease
Resource: https://www.disgenet.org

Genes (33):
SMO, MAPK1, BMAL1, NR1I2, LIF, LEP, CASTOR3P, MTHFR, ESR1, NR2F2, ESR2, LHB, PRL, CYP19A1, FOXL2, FSHB, CACNA2D2, LEPR, ADIPOR1, PGR, ADIPOR2, CYP17A1, TUBB8, CEBPB, TP53,
MAPK3, DHFR, CCN2, PAPPA, CEBPA, AR, STAG3, NR5A2
